Organism: Homo sapiens
Source: Probes & Drugs

Targets (6):
- TP53 (tumor protein p53): biochemical pActivity 5.6
- LEF: biochemical pActivity 5.4
- TSHR (thyroid stimulating hormone receptor): biochemical pActivity 5.1
- HIF1A (hypoxia inducible factor 1 subunit alpha): biochemical pActivity 6.0
- MAPK1 (mitogen-activated protein kinase 1): biochemical pActivity 5.2
- CYP1A2 (cytochrome P450 family 1 subfamily A member 2): biochemical pActivity 6.4

Compound: XI-006
